Structure: hypural 1
Species: Danio rerio
Database: Alliance of Genome Resources curated wild-type expression
Description: Ventral most hypural of the caudal fin. Supports the lower lobe of the caudal fin.
Identifier: ZFA:0001560
Parent terms: is a hypural
Aspect: zebrafish anatomy

Genes expressed here (4):
- col2a1a (collagen, type II, alpha 1a): (Larval:Day 5, RNA in situ) PMID:17948314
- nog3 (noggin 3): (Larval:Day 5, RNA in situ) PMID:17948314
- dlx5a (distal-less homeobox 5a): (Larval:Days 14-20, RNA in situ) PMID:24858471
- sox9a (SRY-box transcription factor 9a): (Larval:Days 7-13, RNA in situ) PMID:17948314; (Larval:Day 6, RNA in situ) PMID:17948314
